GO term: sulfate:proton symporter activity
Species: Bos taurus
Database: Gene Ontology annotations
Description: Enables the transfer of a solute or solutes from one side of a membrane to the other according to the reaction: sulfate(out) + H+(out) = sulfate(in) + H+(in).
Identifier: GO:0008512
Synonyms: sulfate/hydrogen symporter activity; sulfate:hydrogen symporter activity; sulphate:hydrogen symporter activity
Parent terms: is a secondary active sulfate transmembrane transporter activity; is a solute:proton symporter activity
Aspect: molecular function
Evidence codes: ISS sequence or structural similarity

Genes annotated directly (1):
- SLC26A11 (solute carrier family 26 member 11): enables, ISS
